asparagine-tRNA ligase activity
Macaca mulatta, Gene Ontology annotations

Catalysis of the reaction: L-asparagine + ATP + tRNA(Asn) = AMP + Asn-tRNA(Asn) + diphosphate + 2 H+.

Identifier: GO:0004816
Synonyms: asparaginyl-tRNA synthetase activity
Parent terms: is a aminoacyl-tRNA ligase activity
Aspect: molecular function
Evidence codes: IBA biological aspect of ancestor; IEA electronic annotation

Genes annotated directly (2):
- NARS1 (asparaginyl-tRNA synthetase 1): enables, IEA; IBA
- NARS2 (asparaginyl-tRNA synthetase 2, mitochondrial): enables, IEA; IBA
